autosomal dominant distal hereditary motor neuronopathy 12
Homo sapiens, Alliance of Genome Resources disease annotations

An autosomal dominant distal hereditary motor neuronopathy that has material basis in heterozygous mutation in the REEP1 gene on 2p11.2.

Identifier: DOID:0111205
Synonyms: DHMN5B; DHMN VB; distal hereditary motor neuronopathy, Harding type VB; distal hereditary motor neuronopathy type 5B; distal hereditary motor neuronopathy type VB; distal hereditary motor neuropathy, Harding type VB
Parent terms: is a autosomal dominant distal hereditary motor neuronopathy
Evidence codes: IAGP association of genotype and phenotype

Associated genes (1):
- REEP1 (receptor accessory protein 1): implicated, IAGP
